# left-handed Z-DNA binding

Organism: Homo sapiens
Source: Gene Ontology annotations
Aspect: molecular function
Evidence codes: IBA biological aspect of ancestor; NAS non-traceable author statement

Binding to DNA in the Z form, i.e. a left-handed helix in which the phosphate backbone zigzags.

Genes annotated directly (1):
- ZBP1 (Z-DNA binding protein 1): enables, NAS PMID:11842111; IBA

Identifier: GO:0003692
Parent terms: is a double-stranded DNA binding
